Organism: Homo sapiens
Source: Harmonizome dataset GDSC Cell Line Gene Expression Profiles
Set type: cell line
Association: gene-cell line associations by differential expression of gene across cell lines
Measurement: gene expression by microarray

High expression (83):
CCT6A, DUSP11, TUBB6, TCOF1, RALA, PSMD2, RCE1, CRYGB, DRAP1, MMP9, SART1, BIRC2, MOCS2, SEC61G, CTTN, TIMM23, LAMC2, CHCHD2, KRT6B, MYOT, MAP2K1, ANXA2, SPDL1, MRPS17, NDUFS4,
CFAP70, SEPTIN7, ANXA2P2, LAMA3, PTPRK, FAM120A, COPS3, NUDT15, ECHDC1, SERPINB2, LANCL2, SLC31A2, BIRC3, GPN1, ITGB1BP1, KCNJ15, EIF2S1, PFN1, PSMD5, BANF1, MT1H, MAPK6, CCNB1, INHBA, MRPL22,
NEDD4, ARPP19, FAF2, SOX15, HSF2BP, DERL2, CLCF1, PELO, SPRR1B, ACTN1, ABLIM3, MAP2K4, ZNRD2, FOSL1, SAA1, TNFAIP3, TRIP4, VOPP1, DRC8, PLCH2, BNC1, MUS81, SERPINB7, TUBB4B, HERC3,
SERPINE1, KRT35, BICD2, KRT3, MRPS22, MPHOSPH6, CTNNAL1, DPF2

Low expression (142):
- SLC35H1 (solute carrier family 35 member H1)
- THAP9 (THAP domain containing 9)
- NR4A1 (nuclear receptor subfamily 4 group A member 1)
- ERP29 (endoplasmic reticulum protein 29)
- CTRC (chymotrypsin C)
- SLC29A2 (solute carrier family 29 member 2)
- SULT1A1 (sulfotransferase family 1A member 1)
- ASPSCR1 (ASPSCR1 tether for SLC2A4, UBX domain containing)
- DEAF1 (DEAF1 transcription factor)
- ENPP4 (ectonucleotide pyrophosphatase/phosphodiesterase 4)
- PARP11 (poly(ADP-ribose) polymerase family member 11)
- CCL8 (C-C motif chemokine ligand 8)
- SCAPER (S-phase cyclin A associated protein in the ER)
- KLHDC3 (kelch domain containing 3)
- PDE8B (phosphodiesterase 8B)
- PMVK (phosphomevalonate kinase)
- BIRC7 (baculoviral IAP repeat containing 7)
- APOM (apolipoprotein M)
- AFP (alpha fetoprotein)
- PPOX (protoporphyrinogen oxidase)
- FRAT1 (FRAT regulator of Wnt signaling pathway 1)
- POFUT1 (protein O-fucosyltransferase 1)
- MAGEF1 (MAGE family member F1)
- PGAP6 (post-GPI attachment to proteins 6)
- CA5BP1 (carbonic anhydrase 5B pseudogene 1)
- GP5 (glycoprotein V platelet)
- SLC4A5 (solute carrier family 4 member 5)
- IGF1 (insulin like growth factor 1)
- FAM135A (family with sequence similarity 135 member A)
- TARBP1 (tRNA guanosine 2 -O-methyltransferase TARBP1)
- RASSF1 (Ras association domain family member 1)
- RPS9 (ribosomal protein S9)
- CBFA2T2 (CBFA2/RUNX1 partner transcriptional co-repressor 2)
- VASH1 (vasohibin 1)
- GALK1 (galactokinase 1)
- DGCR5 (DiGeorge syndrome critical region gene 5)
- CDC37 (cell division cycle 37, HSP90 cochaperone)
- UCN (urocortin)
- CDK5RAP3 (CDK5 regulatory subunit associated protein 3)
- DTNB (dystrobrevin beta)
- PODXL2 (podocalyxin like 2)
- POPDC2 (popeye domain cAMP effector 2)
- DSTYK (dual serine/threonine and tyrosine protein kinase)
- LMO2 (LIM domain only 2)
- SETD5 (SET domain containing 5)
- SNHG14 (small nucleolar RNA host gene 14)
- MLLT10 (MLLT10 histone lysine methyltransferase DOT1L cofactor)
- NPRL2 (NPR2 like, GATOR1 complex subunit)
- SYF2 (SYF2 pre-mRNA splicing factor)
- SLC49A3 (solute carrier family 49 member 3)
- CLUL1 (clusterin like 1)
- ZNF665 (zinc finger protein 665)
- DDB1 (damage specific DNA binding protein 1)
- FAM8A1 (family with sequence similarity 8 member A1)
- RHBDL1 (rhomboid like 1)
- ZNF692 (zinc finger protein 692)
- SYT13 (synaptotagmin 13)
- PLA2G6 (phospholipase A2 group VI)
- ZNF749 (zinc finger protein 749)
- OXNAD1 (oxidoreductase NAD binding domain containing 1)
- ADCY6 (adenylate cyclase 6)
- KMT5B (lysine methyltransferase 5B)
- TAF6L (TATA-box binding protein associated factor 6 like)
- TMEM115 (transmembrane protein 115)
- GAB1 (GRB2 associated binding protein 1)
- LONP1 (lon peptidase 1, mitochondrial)
- IDH3G (isocitrate dehydrogenase (NAD(+)) 3 non-catalytic subunit gamma)
- MAN2A2 (mannosidase alpha class 2A member 2)
- GRIN2C (glutamate ionotropic receptor NMDA type subunit 2C)
- TRAPPC6A (trafficking protein particle complex subunit 6A)
- KCNIP2 (potassium voltage-gated channel interacting protein 2)
- TSFM (Ts translation elongation factor, mitochondrial)
- SUZ12P1 (SUZ12 pseudogene 1)
- SMAP1 (small ArfGAP 1)
- CRAT (carnitine O-acetyltransferase)
- SSR4 (signal sequence receptor subunit 4)
- WAS (WASP actin nucleation promoting factor)
- PGD (phosphogluconate dehydrogenase)
- CLN3 (CLN3 lysosomal/endosomal transmembrane protein, battenin)
- UGT2A1 (UDP glucuronosyltransferase family 2 member A1 complex locus)
- MSR1 (macrophage scavenger receptor 1)
- GUCY1A2 (guanylate cyclase 1 soluble subunit alpha 2)
- FOXL1 (forkhead box L1)
- FIG4 (FIG4 phosphoinositide 5-phosphatase)
- KLHL41 (kelch like family member 41)
- CCDC22 (CCC complex scaffolding subunit CCDC22)
- NCR1 (natural cytotoxicity triggering receptor 1)
- COX7A2L (cytochrome c oxidase subunit 7A2 like)
- COQ8A (coenzyme Q8A)
- RAB11FIP3 (RAB11 family interacting protein 3)
- CST8 (cystatin 8)
- LOC145678
- KIT (KIT proto-oncogene, receptor tyrosine kinase)
- POGZ (pogo transposable element derived with ZNF domain)
- FNTB (farnesyltransferase, CAAX box, subunit beta)
- EPHA3 (EPH receptor A3)
- EGFL6 (EGF like domain multiple 6)
- TLE5 (TLE family member 5, transcriptional modulator)
- KCNMB4 (potassium calcium-activated channel subfamily M regulatory beta subunit 4)
- CILP (cartilage intermediate layer protein)
- TTC13 (tetratricopeptide repeat domain 13)
- UROS (uroporphyrinogen III synthase)
- MVD (mevalonate diphosphate decarboxylase)
- N4BP2L2 (NEDD4 binding protein 2 like 2)
- ACVRL1 (activin A receptor like type 1)
- ZNF3 (zinc finger protein 3)
- RPL3L (ribosomal protein L3 like)
- HACL2 (2-hydroxyacyl-CoA lyase 2)
- IKZF4 (IKAROS family zinc finger 4)
- KDR (kinase insert domain receptor)
- AKAP8L (A-kinase anchoring protein 8 like)
- NFKBIL1 (NFKB inhibitor like 1)
- IQGAP2 (IQ motif containing GTPase activating protein 2)
- CAPN11 (calpain 11)
- SLC11A1 (solute carrier family 11 member 1)
- ANGPT2 (angiopoietin 2)
- ICOSLG (inducible T cell costimulator ligand)
- LRRTM4 (leucine rich repeat transmembrane neuronal 4)
- YPEL1 (yippee like 1)
- DHX38 (DEAH-box helicase 38)
- CHL1 (cell adhesion molecule L1 like)
- ELF2 (E74 like ETS transcription factor 2)
- SLC17A2 (solute carrier family 17 member 2)
- MAGEA6 (MAGE family member A6)
- CPS1 (carbamoyl-phosphate synthase 1)
- CLK2 (CDC like kinase 2)
- RANBP9 (RAN binding protein 9)
- GAD2 (glutamate decarboxylase 2)
- AKR7A3 (aldo-keto reductase family 7 member A3)
- NCR3 (natural cytotoxicity triggering receptor 3)
- DPYSL4 (dihydropyrimidinase like 4)
- NUDT7 (nudix hydrolase 7)
- HAGH (hydroxyacylglutathione hydrolase)
- BSG (basigin (Ok blood group))
- SCD (stearoyl-CoA desaturase)
- HOXD1 (homeobox D1)
- FGF17 (fibroblast growth factor 17)
- QPRT (quinolinate phosphoribosyltransferase)
- POLL (DNA polymerase lambda)
- SCAND1 (SCAN domain containing 1)
- ROBO1 (roundabout guidance receptor 1)
- APEH (acylaminoacyl-peptide hydrolase)

Gene set: SCC-15
Human tongue squamous cell carcinoma cell line. (BRENDA Tissue and Enzyme Source Ontology, BTO_0005102)
